Organism: Homo sapiens
Source: miEAA, miRTarBase mature

microRNAs (72):
hsa-miR-29c-3p hsa-miR-5002-3p hsa-miR-4477a hsa-miR-1270 hsa-miR-5582-5p hsa-miR-4683 hsa-miR-519e-3p hsa-miR-3065-3p hsa-miR-4659b-5p hsa-miR-4769-3p hsa-miR-302e hsa-miR-4469 hsa-miR-576-3p hsa-miR-5585-3p hsa-miR-4287 hsa-miR-4254 hsa-miR-519b-3p hsa-miR-4659a-5p hsa-miR-139-3p hsa-miR-873-3p hsa-miR-33b-3p hsa-miR-29a-3p hsa-miR-557 hsa-miR-636 hsa-miR-6867-3p
hsa-miR-550a-5p hsa-miR-3662 hsa-miR-550a-3-5p hsa-miR-1287-3p hsa-miR-4685-3p hsa-miR-6817-5p hsa-miR-520b-3p hsa-miR-4713-5p hsa-miR-519c-3p hsa-miR-7113-3p hsa-miR-3651 hsa-miR-302b-3p hsa-miR-1250-3p hsa-miR-520f-3p hsa-miR-5088-3p hsa-miR-519a-3p hsa-miR-520c-3p hsa-miR-302c-3p hsa-miR-29b-3p hsa-miR-3668 hsa-miR-629-3p hsa-miR-7159-3p hsa-miR-520e-3p hsa-miR-520a-3p hsa-miR-620
hsa-miR-218-5p hsa-miR-3935 hsa-miR-4312 hsa-miR-520d-3p hsa-miR-4482-3p hsa-miR-302a-3p hsa-miR-1206 hsa-miR-373-3p hsa-miR-3163 hsa-miR-515-3p hsa-miR-3116 hsa-miR-372-3p hsa-miR-548c-3p hsa-miR-124-3p hsa-miR-376a-2-5p hsa-miR-302d-3p hsa-miR-1271-3p hsa-miR-532-5p hsa-miR-4531 hsa-miR-891a-3p hsa-miR-95-5p hsa-miR-507

microRNA set: FAM102B
